Set: Broad Toe
Species: Homo sapiens
Database: Harmonizome dataset DisGeNET Gene-Phenotype Associations
Description: Visible increase in width of the non-hallux digit without an increase in the dorso-ventral dimension. (Human Phenotype Ontology, HP_0001837)
Link: https://www.disgenet.org/browser/0/1/0/C1865038
Set type: phenotype
Association: gene-phenotype associations curated from genetic association studies
Measurement: genetic association by data aggregation from genome-wide association and other genetic association studies

Genes (11):
IFT122, ROR2, SRCAP, GPC3, DVL1, GPC4, GLI3, TRIP12, MED12, WNT5A, DVL3
